Gene list: SNU349
Species: Homo sapiens
Database: Harmonizome dataset CCLE Cell Line Gene CNV Profiles
Description: cell line derived from kidney (Cancer Cell Line Encyclopedia)
Set type: cell line
Association: gene-cell line associations by copy number variation of gene across cell lines
Measurement: copy number variation by microarray

High copy number (631):
SMAD5-AS1, LOC389332, LOC340074, IL9, SLC25A48, NEUROG1, CXCL14, TIFAB, DCANP1, PITX1, CATSPER3, MACROH2A1, LINC02900, MIR4461, TXNDC15, PCBD2, C5orf24, CAMLG, DDX46, SEC24A, KIF4B, PPP1R2B, HAVCR1, HAVCR2, TIMD4,
SGCD, SAP30L, MIR3141, HAND1, SLC36A1, SLC36A2, VTRNA2-1, LECT2, ZNF300, TGFBI, SLC36A3, FAT2, NIPAL4, LSM11, GARIN3, MED7, ITK, THG1L, CYFIP2, FNDC9, SOX30, MYOT, NPY6RP, HNRNPA0, KLHL3,
MIR874, SPOCK1, SNHG4, SNORA74A, CXXC5, ECSCR, STING1, UBE2D2, DNAJC18, MZB1, SPATA24, SLC23A1, PROB1, MATR3, PAIP2, FER, CD74, NDST1, TCOF1, SYNPO, RBM22, DCTN4, LARP1, PCSK1, CAST,
ERAP1, ERAP2, LIX1, RIOK2, LNPEP, RGMB-AS1, LOC100289230, CHD1, SPARC, IK, TMCO6, WDR55, CD14, MIR3655, NDUFA2, DND1, VTRNA1-3, HARS2, HARS1, ZMAT2, VTRNA1-1, VTRNA1-2, YIPF5, EPB41L4A-AS2, SNORA13,
EPB41L4A-AS1, NREP-AS1, HMHB1, P4HA2, HINT1, LYRM7, CSF2, IL3, MIR1289-2, MINAR2, UBE2B, JADE2, ACSL6, XTBD1, FSTL4, MIR4460, FNIP1, RAPGEF6, CDC42SE2, ADAMTS19, MIR4633, PCDHB2, PCDHB3, PCDHB4, PCDHB7,
ISOC1, CHSY3, PCDHB1, PCDHB5, PCDHB18P, PCDHB14, PCDHB15, PCDHB19P, PCDHB8, PCDHB16, PCDHB12, PCDHB13, PCDHB11, SLC27A6, RAB9BP1, SLC35A4, APBB3, EIF4EBP3, SRA1, REEP2, WNT8A, GFRA3, FAM53C, FAM13B, CDC25C,
PKD2L2, HSPA4, ZCCHC10, ETF1, SNORD63, HSPA9, EGR1, DEFA3, FBXL21P, LOC100133050, FAM174A, IGIP, ST8SIA4, NUDT12, GIN1, PPIP5K2, MFAP3, FAM114A2, SLCO4C1, SLCO6A1, PSD2, NRG2, PCDHB9, PCDHB10, NMUR2,
ATOX1, G3BP1, GLRA1, GPX3, ZNF300P1, CCDC69, GM2A, ANXA6, TNIP1, SAR1B, PDLIM4, MIR3936HG, SLC22A4, MIR3936, AFF4, LEAP2, GDF9, SHROOM1, SOWAHA, UQCRQ, IL4, IL13, SEPTIN8, CCNI2, KIF3A,
SLC22A5, MRPL22, CNOT8, GEMIN5, SMAD5, DEFT1P, DEFT1P2, IL5, RAD50, RGMB, TRPC7, SAP30L-AS1, LINC01023, REEP5, DCP2, SRP19, CARINH, APC, RPS14, C5orf52, CLINT1, ADAM19, MIR583, EPB41L4A, FAXDC2,
MIR5197, GABRA6, ARHGAP26-AS1, GABRB2, NR3C1, ARHGAP26, SPINK1, SPINK9, C5orf46, SCGB3A2, SPINK13, IRF1, SPINK14, SPINK7, SPINK6, ANKHD1-EIF4EBP3, ANKHD1, STK32A, SLC4A9, DPYSL3, FBXO38, CDX1, SLC6A7, IRGM, ARSI,
CAMK2A, IL17B, GABRA1, TSLP, SLC25A46, CDC23, KIF20A, BRD8, MIR3912, NPM1, GABRP, SPRY4, NDFIP1, GNPDA1, RNF14, SLC25A2, TAF7, MIR378E, LINC01366, C5orf58, PCDHGB8P, FOXI1, PCDH12, LOC729080, DELE1,
PCDHGC5, PCDHGC4, PCDHGC3, PCDHGA1, PCDHGA6, PCDHGB7, PCDHGB6, PCDHGA11, PCDHGA12, PCDHGA2, PCDHGA3, PCDHGA9, PCDHGB5, PCDHGA5, PCDHGB4, PCDHGA10, PCDHGB3, PCDHGA4, PCDHGA7, PCDHGA8, PCDHGB2, PCDHGB1, LCP2, CDKL3, MIR3661,
SKP1, VDAC1, C5orf15, PPP2CA, PCDHA13, PCDHAC1, PCDHA12, PCDHB17P, PCDHAC2, PCDHB6, SIL1, PDGFRB, KCNMB1, CSF1R, MACIR, LRRTM2, IL12B, RNF145, UBLCP1, LOC285626, LOC285629, C1QTNF2, PTTG1, MIR3142, ZBED8,
SLU7, MIR146A, ADRA1B, CCNJL, FABP6, TTC1, LOC285627, PWWP2A, EBF1, CYSTM1, PFDN1, CCNG1, NUDCD2, FGF18, TMEM232, PAM, SNCAIP-AS3, LOC100505841, PPIC, PRDM6, SNCAIP, SNX24, GRAMD2B, PHAX, SPMIP10,
ZNF474, ALDH7A1, DTWD2, SRFBP1, PURA, FTMT, HSD17B4, TSSK1B, YTHDC2, FAM170A, CEP120, TNFAIP8, PRR16, CSNK1G3, GRIA1, SCUBE1, ATP10B, DEFA1, DEFA1B, FBN2, PRRC1, CTXN3, MEGF10, MARCHF3, C5orf63,
LMNB1, DMXL1, TCF7, GABRG2, PPARGC1B, HMGXB3, TIGD6, SLC26A2, PJA2, WDR36, SPDL1, PPP2R2B-IT1, STARD4, LOC100289673, MAN2A1, NREP, STARD4-AS1, HBEGF, JAKMIP2-AS1, JAKMIP2, GRPEL2, PCYOX1L, ARHGEF37, HTR4, CARMN,
MIR145, MIR143, CSNK1A1, EFCAB9, UBTD2, SH3PXD2B, ADRB2, NME5, MYOZ3, TLX3, SNX2, ARAP3, RELL2, LOC100505658, FCHSD1, HDAC3, PCDH1, DIAPH1, TMED7, TMED7-TICAM2, TICAM2, FEM1C, RANBP17, KCNN2, KCTD16,
SMIM3, CTNNA1, LOX, HMMR, MAT2B, EFNA5, ARL14EPL, CDO1, ATG12, ZNF608, GALNT10, MIR585, MIR218-2, BNIP1, NKX2-5, STC2, LOC285593, ANO6, FBXL17, POU4F3, AFAP1L1, SH3TC2, ABLIM3, CAMK4, SLC12A2-DT,
SLC12A2, MIR548F3, RPL26L1, LOC100268168, ERGIC1, SNORA74B, ATP6V0E1, CREBRF, SPINK5, DUSP22, KCNIP1, PCDHA11, PGGT1B, CCDC112, LVRN, SEMA6A, PDE6A, BOD1, LINC00992, NEURL1B, GPR151, AHR, DUSP1, FBXW11, GRXCR2,
PRELID2, SH3RF2, PLAC8L1, WWC1, MIR103A1, MIR103B1, PANK3, FBLL1, RARS1, AP3S1, FLJ16171, MIR4634, MSX2, GMCL2, NSG2, CPEB4, C5orf47, PHYKPL, HNRNPAB, MZT2A, MCC, DRD1, SFXN1, CPLX2, HRH2,
TCERG1, RBM27, LARS1, PPP2R2B, CLK4, ZNF354A, ZNF454, AACSP1, ZNF354C, ZNF879, GRM6, ZFP2, CLTB, ARL10, KIAA1191, HIGD2A, NOP16, LOC202181, RNF44, FAF2, FRRS1, B4GALT7, TENM2, MGAT5, RMND5B,
NHP2, PROP1, RUFY1, HNRNPH1, ZNF354B, LOC728554, SIMC1, CDHR2, MAML1, CANX, COMMD10, FARS2, INSYN2B, TMED9, DDX41, DOK3, FAM193B, PDLIM7, N4BP3, COL23A1, LTC4S, MIR1229, MGAT4B, SQSTM1, MRNIP,
TBC1D9B, LOC643201, TUBA3D, SNCB, MIR4281, EIF4E1B, TSPAN17, F12, GRK6, PRR7, PRR7-AS1, SLC34A1, PFN3, RGS14, LMAN2, DBN1, DOCK2, LOC100507387, GPRIN1, MAPK9, MIR340, RASGEF1C, RNF130, SPATA31J1, LRRTM4,
HK3, LRP5L, FGFR4, ZNF346, RAB24, MXD3, PRELID1, NSD1, ADAMTS2, UIMC1, FAM153B, FAM153CP, GFPT2, LINC00847, HEIH, MGAT1, ZFP62, UNC5A, OR2Y1, BTNL9, SCGB3A1, FLT4, TRIM52, TRIM41, MIR4638,
SNORD96A, SNORD95, RACK1, CNOT6, KDM3B, GSTA2, CBY3, TRIM36, BTNL3, TRIM7, BTNL8, OR2V2, OR2V1, FRMPD2B, OCM2, PCDHA10, TGFBR3, FAM153A, MIR3156-3, MEPE, PCDHA5, PCDHA2, PCDHA6, PCDHA3, PCDHA4,
PCDHA7, PCDHA1, PCDHA8, PCDHA9, STK10, SLIT3

Low copy number (452):
GRAMD4, SLC25A15, ASTN2, ATP5F1A, MDFI, CD48, SCEL, TPTE2P5, SMAD1, ZCWPW2, EYA4, OCRL, CARD19, TARBP1, ADK, PDGFD, RPUSD1, ULK4, RNU6-53P, GALNT15, LOC285074, LMCD1, COL4A1, MIDEAS, CMYA5,
FAM27C, TMEM132B, LOC100506388, TNFRSF6B, ZGPAT, LIME1, SLC2A4RG, COL4A2, LOC653486, ARFRP1, RTEL1-TNFRSF6B, RTEL1, LMCD1-AS1, PTPRD, OTOA, NBPF11, NGF, NTM, OR52N1, OR52N5, STK32B, OBP2A, LCN1, LINC01502, PAEP,
PMPCA, ENTR1, C9orf163, INPP5E, SEC16A, LCN9, SOHLH1, TMEM250, NAALADL2, UBAC1, CARD8, GLT6D1, MYMK, CLIC3, LCN12, LCNL1, PAXX, DPP7, PTGDS, C8G, FAM163B, LCN8, LCN15, LCN6, LCN10,
SNORA17A, SNORA17B, SNHG7, LOC100128593, DIPK1B, BRD3OS, CCDC183, TMEM141, CCDC183-AS1, KCNT1, CAMSAP1, MIR3689D1, MIR3689E, MIR3689C, FCN1, FCN2, MIR3689B, MIR3689A, MIR3689F, MIR3689D2, OR2T5, REXO4, STKLD1, SURF6, SURF4,
RPL7A, CACFD1, SURF2, ADAMTS13, MED22, SNORD36A, SLC2A6, SNORD36C, SNORD36B, SURF1, SNORD24, GTF3C4, TTF1, GBGT1, OBP2B, MIR4674, EGFL7, MIR126, AGPAT2, LOC401557, PPP1R26-AS1, ZMYND19, FBXW5, MIR4292, PHPT1,
RABL6, AJM1, EDF1, MIR4479, MAMDC4, TRAF2, MIR3621, LRRC26, GRIN1, FUT7, MAN1B1, SAPCD2, LINC02908, UAP1L1, ENTPD2, NPDC1, ABCA2, MAN1B1-DT, DPH7, DDX31, BARHL1, RALGDS, MED27, MIR602, EHMT1,
PLPP7, STPG3, STPG3-AS1, TPRN, SLC34A3, CYSRT1, CIMIP2A, RNF224, ANAPC2, TMEM203, SSNA1, RNF208, NDOR1, TUBB4B, NRARP, NELFB, SNORD62B, PRRC2B, SNORD62A, UCK1, POMT1, RNU6ATAC, QRFP, PPP1R26, ARRDC1-AS1,
ARRDC1, ADAMTSL2, NACC2, MRPL41, BIN1, MIR4669, CFAP77, SPACA9, SETX, GTF3C5, CELP, OR1N1, OR1L8, OR1J2, OR1J1, OR1J4, OR1N2, OR1L4, OR1L3, OR1L1, ODF2, CERCAM, OLFM1, AIF1L, MALT1,
SLC25A25-AS1, PTGES2, PTGES2-DT, BBLN, FAM78A, PKD1L2, DBH, TRUB2, SLC27A4, COQ4, GOLGA2, MIR219B, MIR219A2, URM1, SWI5, PIERCE1, MRPS2, ENTPD8, NSMF, NOXA1, LHX2, MIR600HG, MIR600, MIR601, CRB2,
GPR21, STRBP, ZBTB26, ZBTB6, SNORD90, NDUFA8, MORN5, GAPVD1, CLIC5, NTNG2, GFI1B, OR1K1, OR5C1, OR1B1, OR1L6, OR1Q1, LHX6, PTGS1, RBM18, MRRF, GLE1, SLC25A25, NAIF1, RXRA, TSC1,
WDR5, SARDH, FIBCD1, EEIG1, PIP5KL1, DPM2, CIZ1, MIR199B, MIR3154, ST6GALNAC4, ST6GALNAC6, BRD3, SPATA31A3, FAM74A3, ZER1, PDCL, RC3H2, RABEPK, HSPA5, RPL35, WDR38, GOLGA1, ARPC5L, ZNF658, NR5A1,
ADGRD2, AK8, ABO, CEL, C9orf78, DNLZ, CARD9, OLFML2A, NUP214, DNM1, NRON, MIR2861, MIR3960, CDK9, FPGS, MIR3911, STXBP1, PTRH1, CFAP157, SH2D3C, TOR2A, TTC16, MIR4672, AK1, LINC02907,
LOC100129034, PNPLA7, LOC100506100, ZDHHC12, SH3GLB2, DOLK, PKN3, ENDOG, TBC1D13, LRRC8A, PHYHD1, SPOUT1, MIR4478, ZBTB43, ZBTB34, ANGPTL2, MIR4673, MEGF9, CDK5RAP2, MBD5, MIR181A2, MIR181B2, MIR181A2HG, NTMT1, ASB6,
PTGES, TOR1B, TOR1A, DKFZP434A062, GPSM1, LCN2, ENG, RPL12, ZNF79, SNORA65, GGTA1P, LINC00963, RABGAP1, C9orf50, DYNC2I2, SPTAN1, LINC02913, SET, IER5L, KYAT1, NUP188, MAPKAP1, EXOSC2, SNAPC4, LOC100288842,
SCAI, PSMD5, RAPGEF1, NEK6, GPR107, SLC2A8, LRSAM1, NCS1, NIBAN2, LOC100272217, CRAT, HLA-H, PPP6C, PSMB7, DOLPP1, MIGA2, PRDM12, LHX3, PBX3, FBXW2, NR6A1, CUTALP, PRRX2, ASS1, RGS6,
PHF19, GARNL3, C5, PTPA, TTLL11, GPATCH2, RALGPS1, RPH3AL, MIR147A, BRINP1, TOR4A, TRAF1, QSOX2, GSN, CNTRL, TLR4, AMBP, USP20, FUBP3, MVB12B, ATP6V1G1, TMEM268, KIF12, MIR455, FAM74A1,
STOM, COL5A1, LRRC37A5P, GNG10, MIR4668, UGCG, SHOC1, SUSD1, KLF4, HCG4B, LMX1B, ABL1, TNFSF15, ALAD, POLE3, HDHD3, RAB14, BSPRY, C9orf43, RNF20, PPP3R2, SLC46A2, OR13C4, OR13F1, FNBP1,
TNFSF8, RAD23B, LOC100505478, OR2T2, SLC31A2, FKBP15, PRPF4, RNF183, CDC26, RGS3, WDR31, LAMC3, PGAP4, DAB2IP, CAVIN4, TMEFF1, MSANTD3-TMEFF1, GRIN3A, OR13D1, LOC286367, OR13C9, OR13C8, OR13C3, OR2K2, LINC00474,
MIR1207, SMC2
